Relations of Homo sapiens PPP1R15B in curated interaction databases, through Pathway Commons

PPP1R15B interacts with ABCB5 (IntAct/BioGRID) [PMID 28514442]; AKAP1 (BioGRID) [PMID 34079125]; ANO4 (BioGRID) [PMID 33961781]; ARL1 (BioGRID) [PMID 35844135]; ARL5A (BioGRID) [PMID 35844135]; ARL8A (BioGRID) [PMID 35844135]; ASB14 (BioGRID) [PMID 33961781]; BTRC (BioGRID) [PMID 25900982, 26091241]; C2CD4B (BioGRID) [PMID 33961781]; C3orf52 (BioGRID) [PMID 33961781]; CFTR (IntAct) [PMID 36012204]; CHRM4 (IntAct/BioGRID) [PMID 28514442, 33961781]; CHRM5 (BioGRID) [PMID 33961781]; CHRNA9 (IntAct/BioGRID) [PMID 26186194, 28514442, 33961781]; CREB3L3 (BioGRID) [PMID 33961781]; CYP19A1 (BioGRID) [PMID 33961781]; DCST1 (BioGRID) [PMID 33961781]; DERL1 (BioGRID) [PMID 34079125]; DNAH12 (BioGRID) [PMID 33961781]; DNAJC1 (BioGRID) [PMID 33957083]; DNAJC14 (BioGRID) [PMID 33957083]; DNAJC25 (BioGRID) [PMID 33957083]; EPHA8 (IntAct/BioGRID) [PMID 35384245]; EXD2 (BioGRID) [PMID 32877691]; FAS (BioGRID) [PMID 34917906].
PPP1R15B interacts with FBXW11 (IntAct/BioGRID) [PMID 25332235, 25900982, 26091241, 28514442]; FGF14 (BioGRID) [PMID 33961781]; FGFRL1 (IntAct/BioGRID) [PMID 28514442]; FKBP8 (BioGRID) [PMID 32877691]; FSHR (IntAct/BioGRID) [PMID 28514442]; HNF4A (BIND) [PMID 14988562]; HPSE2 (BioGRID) [PMID 33961781]; HSD17B11 (BioGRID) [PMID 34079125]; ITSN2 (IntAct) [PMID 20697350]; KCNA2 (BioGRID) [PMID 33961781]; KCNE3 (BioGRID) [PMID 33961781]; KCNG4 (BioGRID) [PMID 33961781]; LRCH1 (BioGRID) [PMID 33961781]; LRP3 (BioGRID) [PMID 33961781]; LRRC59 (BioGRID) [PMID 34079125]; MAP10 (BioGRID) [PMID 33961781]; MARCHF4 (BioGRID) [PMID 33961781]; MTCH2 (BioGRID) [PMID 32877691]; NPLOC4 (BioGRID) [PMID 29599191]; OR10H1 (BioGRID) [PMID 33961781]; OTULINL (BioGRID) [PMID 31056421]; PCDH10 (BioGRID) [PMID 33961781]; PDE3A (BioGRID) [PMID 33961781]; PIGH (BioGRID) [PMID 33961781]; PLCD3 (BioGRID) [PMID 33961781].
PPP1R15B interacts with PPP1CA (IntAct/BioGRID/HPRD) [PMID 15231748, 21382349, 22321011, 28330616]; PPP1CB (IntAct/BioGRID) [PMID 26496610]; PPP1CC (IntAct/BioGRID) [PMID 21382349, 23080069, 26186194, 26307080, 28330616, 28514442 and 2 more]; PTCHD3 (BioGRID) [PMID 33961781]; PTGER3 (IntAct/BioGRID) [PMID 26186194, 28514442, 33961781]; RAB7A (BioGRID) [PMID 34432599]; RAD21 (BioGRID) [PMID 22145905]; RXFP1 (BioGRID) [PMID 33961781]; SEC61B (BioGRID) [PMID 34079125]; SEC62 (BioGRID) [PMID 34079125]; SIGLECL1 (IntAct/BioGRID) [PMID 28514442]; SLC17A2 (IntAct/BioGRID) [PMID 28514442, 33961781]; SLC27A2 (BioGRID) [PMID 33961781]; SPG11 (IntAct) [PMID 36096339]; SULF2 (BioGRID) [PMID 33961781]; TACR3 (BioGRID) [PMID 33961781]; TCIRG1 (BioGRID) [PMID 33961781]; TMEM9B (BioGRID) [PMID 33961781]; TMPRSS3 (IntAct/BioGRID) [PMID 28514442, 33961781]; TNFRSF10A (IntAct/BioGRID) [PMID 28514442, 33961781]; TOP3B (BioGRID) [PMID 35748872]; TRIM23 (IntAct/BioGRID) [PMID 32296183]; TULP3 (BioGRID) [PMID 33187986]; UFD1 (BioGRID) [PMID 29599191]; UNK (BioGRID) [PMID 25737280].
PPP1R15B interacts with URI1 (IntAct) [PMID 25453901]; VCP (BioGRID) [PMID 29599191]; VTI1B (IntAct/BioGRID) [PMID 26186194, 28514442]; YWHAZ (IntAct) [PMID 16959763]; ZDHHC12 (BioGRID) [PMID 33961781]; ZNRF4 (IntAct/BioGRID) [PMID 28514442, 33961781].